Organism: Homo sapiens
Source: MSigDB 2026.2.Hs, GO molecular function

Members (24):
SLC1A1 SLC1A2 SLC1A3 SLC1A6 SLC1A7 SLC38A1 SLC38A2 SLC38A3 SLC38A4 SLC38A7 SLC6A1 SLC6A11 SLC6A12 SLC6A13 SLC6A14 SLC6A15 SLC6A17 SLC6A19 SLC6A20 SLC6A5 SLC6A6 SLC6A7 SLC6A8 SLC6A9

Gene list: GOMF_AMINO_ACID_SODIUM_SYMPORTER_ACTIVITY
amino acid:sodium symporter activity
Exact source: GO:0005283
